Organism: Saccharomyces cerevisiae S288C
Source: Gene Ontology annotations
Aspect: biological process
Evidence codes: IMP mutant phenotype

Genes annotated directly (1):
- SAM1 (methionine adenosyltransferase SAM1): acts upstream of or within, IMP PMID:32609300

GO term: negative regulation of cytoplasmic stress granule assembly
Any process that stops or decreases the rate, frequency or extent of cytoplasmic stress granule assembly, the aggregation, arrangement and bonding together of proteins and RNA molecules to form a cytoplasmic stress granule.
Identifier: GO:0062030
Parent terms: is a regulation of cytoplasmic stress granule assembly; is a negative regulation of organelle assembly
Regulates: negatively regulates cytoplasmic stress granule assembly
